Organism: Homo sapiens
Source: Harmonizome dataset Klijn et al., Nat. Biotechnol., 2015 Cell Line Gene Expression Profiles
Set type: cell line
Association: gene-cell line associations by differential expression of gene across cell lines
Measurement: gene expression by RNA-seq

High expression (1171):
C17orf107, PSCA, SPNS2, PIGK, FPGT, MIGA1, FPGT-TNNI3K, CHRNE, ALG14, ODF2L, RPAP2, SLC30A7, NUMB, EVI5, USP33, BBOF1, NCSTN, FNBP1L, ABCD3, FLVCR2, PRSS27, ALOXE3, TUFT1, B4GALT4, GOLM1,
KIAA0513, URB1, SLC39A7, PGM3, PPIL2, DNAI4, PDE8A, RWDD3, TRIM34, BCAR3, SDCBP2, RANBP9, GSTK1, ANKRD13C, SH3GLB1, NDEL1, PKN2, HFE, ZZZ3, ATOSA, ARHGAP42, CTBS, LOC100132240, STAM2, TRIM45,
SYDE2, DNTTIP2, GLMN, GTF2B, NHERF2, PDXDC2P, KLHL22, SELENOF, BTBD8, NT5C2, DGCR11, SLC17A5, LOC100506860, NANS, GBP3, LOC100129046, UBE2L3, KLHL2, SMIM5, ACP2, LRRC8B, TMEM214, SEC22B, RPF1, TMEM139,
MANSC1, SPIRE1, OAS1, KIAA1549, GLUL, TMEM59, SRP54, PTP4A1, BZW1, TRIM39, PWWP2B, TRPV1, PATJ, TM2D1, ATOH8, CYP1B1, IBTK, DHX29, ATP11A, ZNHIT6, PMM2, SLC6A6, TMED5, UHMK1, EPAS1,
RPS6KA2, RAB26, NID2, GNG5, GOLGA3, SPOCK2, PRKACB, PGCKA1, SLC35A3, NAPRT, FBXO36, GNPTG, ACOX1, PDZD2, GDAP2, DIPK1A, GSEC, HS2ST1, ENTPD3-AS1, CROT, PNPLA2, MON2, CDC50A, SLK, TNK1,
ENTPD3, BRWD1, PGRMC2, LOC100130705, MROH6, RAET1E-AS1, MAPK1, EFNA1, CFAP43, CGN, CCDC186, CCNJL, SON, PI4KA, GRAMD2A, LTBR, NR4A2, EDARADD, RWDD2A, CIMAP2, ZNF644, CACNA1I, UMAD1, LZTR1, GOLGB1,
VWA5A, RIPK1, MED15, PRICKLE4, MAFK, NTN4, STK38, PPP1R11, DHCR24, MAN1A2, TACC2, GBF1, PI4KAP2, OMA1, GGCX, PIM3, TMEM79, SLC35B3, C1GALT1, SMG5, SNAP29, COPA, SLC41A2, LRP11, HGSNAT,
MIR4761, YIPF3, B4GALT1, CYB5D1, THAP7, ZNF83, GOLGA2, MRAP, SEC16A, TP53INP2, FKBP1A-SDCBP2, PKD1L2, GOLGA1, NDUFV2, LOC100128653, CUX1, GALNT3, ANXA9, OSR2, AKAP9, PTPN3, SLC29A3, DAP, GBA1, LINC00482,
RAB3GAP1, PDXDC1, PLBD1, WASL, MIR555, SIK1, TPBG, POLM, ELOVL7, ACADM, SRSF11, LEMD2, CREB3L2, BNIPL, MED23, COMT, PTPRM, DR1, SLC45A4, LEPROT, AMPD3, PTPRH, DDAH1, ERO1A, TNFSF12-TNFSF13,
C1orf52, ASH1L, FRMD3, SDF2L1, CPE, GOLPH3, MGAT4A, DGCR2, C9orf163, SLC44A1, TLCD4-RWDD3, TAS1R3, ZNF417, TMF1, SLC31A2, RALGAPA1, KYAT3, ADIPOR1, CCNYL1, PDE4D, MFSD8, ESS2, GPR107, SGSM3, RNF141,
SH3D19, COG7, MYO5C, MAP2K4, TMEM127, TMC4, ING2, AHR, MEF2D, TNFSF13, SLC22A23, SLC46A3, EPS8L1, MPRIP, TFG, FUBP1, PISD, PRORP, DCST2, C2CD2, GPR153, RXRB, NOTCH2NLA, TAF13, ARFGAP3,
SMPD1, CCDC142, ATF6B, KCP, ENPP1, MAP3K5, LRRC8D, OTULINL, TMEM184A, NR2C1, LGR4, COPB1, SMYD4, YIPF1, CLINT1, TMPRSS6, ANKRD9, PIAS3, NLRP9, GALNT12, RBMXL1, CASP2, TMC7, FURIN, DOP1B,
PI4KAP1, AMOTL1, TSPAN13, LOC730081, CRKL, CRACR2B, GORASP2, SGSM2, USP24, TRIM6-TRIM34, OPN3, MOV10, SERHL2, LOC100510710, DRC10, PTGFRN, LIPH, GALNS, GPRC5A, TMED10P1, PLXNB2, SFXN2, ST7-OT4, MIR2110, ESYT2,
GPSM2, TCTN2, GOLGA5, MIR3936HG, SLC35A1, FHIP2A, CDCP2, GBA1LP, TMEM167B, BRPF3, TRMT2A, KIAA0319, IER5L, RABGGTB, TBX1, RHOV, VASN, OVGP1, LMO7, STAMBPL1, HCG18, SRRM2-AS1, CCDC18, AOX2P, SOCS2,
CEMIP2, ZNF587, GNE, WWC3, VPS50, RTL10, CAMK2G, BMS1P20, LITAF, PICK1, KRTCAP2, YPEL3, RGL2, TMEM165, SLCO4A1, SLC39A1, CYB5R1, ANKFY1, ZNF350, LOC100131564, MBOAT1, CD164, RTCA, TMEM191A, LIAT1,
GLRX, SSH3, MOCS2, KMO, CARMIL1, MPZL3, PDE4B, ZNF841, LOC100506486, CLCC1, ROCK2, SPTY2D1, PCMTD1, MSMO1, TOB1, PLPP5, ZZEF1, GOLPH3L, GON4L, UBE2H, CD2AP, FAXDC2, YIPF5, GK5, DNAJC28,
TSKU, ABLIM1, SMOX, PON2, PDE8B, TAPBP, SNORA66, KDELR3, S100A14, PLAGL1, RHBDF1, RAB40C, FNDC3A, NIPBL, STRIP1, KATNIP, COPB2, WARS2, C22orf39, ANKRD12, SLC22A4, TPRA1, CD58, PHACTR2, TOP3B,
SPATA1, PPT2, TDRKH, JOSD1, MUC6, C6orf132, TNXB, SCNN1A, DCST1, VPS45, PBXIP1, ARHGAP27P1, CHAD, PTK6, STYK1, FOXC1, LOC100652972, C8G, HIVEP1, ATXN2, PCYOX1, SLCO4A1-AS1, SLC38A10, VPS52, SLC37A1,
TRIP11, GINM1, DCTN5, FSCN2, DLG5, OSBP2, ATP2A3, LDLRAD1, PRSS8, RSPH3, FBXW8, HECTD1, SSX2IP, MAP7, TYW3, VWA7, SORT1, PXDC1, BAIAP2L1, DST, USP6NL, OTUD7B, UBE2G1, ATP6V1E1, RUSC1,
ST3GAL1, KIF13B, CDC7, TNS4, NECTIN4, ARHGAP27, RELL1, CITED2, LIPA, ST3GAL4, TMC6, NEAT1, ARL1, SPAG17, RND1, KIF1C, LOC100507520, SACK1E, ZNF274, NBPF10, TCEANC2, SLC38A12, PNKD, CPLANE1, ARCN1,
MIR4775, MINK1, SYTL2, SH2D3A, LYPD3, UFD1, LOC100289580, ZNF74, SLC71A1, KIFBP, CHD3, ZNF468, SMPDL3B, PRKAA1, KDELR2, SGPP1, DNAJB4, FANK1, HMGN2P46, ABHD17C, ABAT, TTC12, PLEKHF1, DDR1, LGALS3,
RETREG1, AVPI1, GRAMD1B, MXD1, CFAP44, C5orf22, TOM1, TMC5, LIN52, MARF1, SLC25A16, LINC01547, DOP1A, TMEM87B, PIEZO1, BLTP1, ZNF329, SPECC1, DHRSX, VANGL1, CARD6, TLCD4, TRIM39-RPP21, NADK, CADPS2,
CYSRT1, ZNF550, MINDY1, LOC100130547, SDHAP3, MST1R, TSACC, IGSF3, CCNO, NBPF8, USP54, FAM114A1, FASTK, MIER1, APBA1, NPAS2, CREBL2, BCR, ZDHHC16, SLC22A5, TINCR, PTTG1IP, BCL10, HIPK1, TSC22D2,
SLC50A1, MCUR1, DNAAF4-CCPG1, PTGES, NFKBIZ, NOSTRIN, SLC49A4, CD274, IFT20, ADAR, PHLDB3, RAB31, KRT7, GLMP, NCBP3, IFNAR1, ULK1, NEU1, RPGRIP1, MAP3K4, TP53I11, GCC2, LOC100505666, ZSWIM8-AS1, KHDC4,
ARFGEF3, NABP1, CLIP1, SMARCA1, KLHDC2, GNAQ, GRHL1, IQCE, BAG1, SSR1, ZBTB7B, BCAS2, LRIG2, MPDU1, HERC1, HIPK3, MAP4K3, PPTC7, RANBP17, CDR2, MTX1, F3, PPT2-EGFL8, TRIM78P, CCPG1,
FAM8A1, DUSP1, SPAG1, USP53, ATF6, HID1, ZNF598, ZSCAN16, PLEKHG6, CHMP1B, ARMH1, RAPGEF3, SCRN3, MMUT, PELO, AQP3, ARFIP2, ZNF615, DSTN, ERLEC1, TMEM263, ATP6V1G1, PDE4DIP, CTNNA1, DGCR6L,
CFAP45, TECPR1, SLC11A2, ENTPD7, LDHC, SPINT1, HCG25, PLA2G12A, TCTN3, RAB27B, RDH13, PI4KB, TLE2, SLC25A44, NR3C1, VPS54, BCL9L, TMEM144, RNF103, PHF3, TPCN1, EFR3A, VSIG10L, FAM107B, JTB,
MAGI3, SECTM1, TSPAN1, LENG8, ADAM9, CDC42EP3, ALDH3B1, WHRN, RNASET2, KIAA0753, ASAP2, SCOC, ALS2CL, FAM120AOS, TXNRD2, SOX15, HOOK1, ZNF544, FUCA1, LZTS3, MIR4701, TAGLN2, ITGB1, ZNF616, ATG14,
MIR4728, GALNT4, SEC24A, MISFA, SEC23IP, TM7SF2, TMED3, SCRN2, TTYH1, TMEM184C, ZNF398, MIR186, RNF39, COPG1, POC1B-GALNT4, PRP4K, CFAP206, DERL2, SYNE2, PEX6, ANKRD53, RHBDL2, BRD2, SULT2B1, MAPK13,
ZNF304, PEX11A, GDPD3, GABARAP, BCL2L13, THAP7-AS1, TTC7A, LOC389247, TMEM87A, SNORD45C, COG5, RAB25, RICTOR, NRAV, SLC31A1, PEX26, ZNF524, AURKC, PHF20, FAM177A1, TBC1D22B, BACE2, TAX1BP1, PRRG2, ZNF845,
SAMD13, MAN1B1, LINC01000, TSEN34, TPMT, ITGB2, TXNDC11, ADCY6, MORN2, SNAPIN, NOMO1, PIERCE2, RNF207, PCGF5, NBPF11, ZNF865, MYO1C, AHNAK2, HDLBP, AP2A1, NUCB2, NECAP1, EXOC2, COG6, FAT1,
GJC2, AFF1, LOC100129534, ZNF701, TBC1D8B, TSC2, P4HTM, LRP5, INPP5K, POLR2J2, SLC66A3, STYX, BET1L, SDC1, MICALL2, AGL, EPS8L2, ERBB2, SNX18, TRIM26, CCN1, FGD6, ZNF487, N4BP1, ZNF251,
VSIR, GM2A, INTS3, SYT15, S100A11, TMED9, CTBP2, MTF2, SUMF1, CRTC2, GNAI1, GFER, RRBP1, PDSS2, ZRANB2-AS1, ZNF547, TMEM238, ARHGEF11, FRMD8, FAM161B, ATP6V1B1, SLC12A6, GNS, HEATR5B, ETV3,
CANT1, FKBP15, TRIM3, SCAMP3, PRSS23, ZNF264, BTRC, USP1, PLEKHM1P1, P4HB, ALDH6A1, MAN2B2, CCNG2, ACSL3, CCDC149, EEF1AKMT3, MANBA, ARHGAP32, FAM86FP, JUNB, NFIA, TUT7, TMED4, C6orf89, CDC42BPG,
CREB3L4, LMTK2, RNF24, FKBP11, MAGIX, GLTP, ARHGEF37, MAML3, ZDHHC7, LOC100134822, PLD1, DUSP8, ZDHHC11, TIRAP, VRK2, FAM227A, ANK3, MSLN, PPARA, TRAPPC11, ALG12, SMPD2, CAPZA1, BPGM, LOC646626,
DLGAP1-AS1, TBC1D30, EIF2AK3, CKAP4, SNX19, ST6GALNAC2, NEXN, XBP1, DOCK4, GATA2, CRYBG2, DOCK5, CTNND1, ABCC11, PPP2R3A, SRGAP3, YPEL1, MUC1, SLC35F5, IQANK1, RASD1, TMEM254, TXNDC5, ZNF76, MTMR3,
FRRS1, BLOC1S5-TXNDC5, ASCC1, KRT18, CNNM4, RARS2, MIA3, S100A6, UCP3, CRELD2, RASSF8, SNORD21, SF3B4, SUSD6, PIGQ, MIDN, ELMOD2, SPECC1L, CNOT4, FRAT1, SIRPB2, TRIM27, UPK2, OAZ3, DNAJC6,
RHOC, ZSWIM8, TMX2-CTNND1, ZNF814, LOC728613, TM4SF1, MCEE, ABCG2, CXCL16, ELF3, DMPK, LGALS8-AS1, KITLG, DNAL1, KCNK6, TENT5A, PEX1, HEATR5A, RAPGEF2, POLR2J3, ABCB8, CD55, MALINC1, BRMS1L, SEMA3C,
ARAP2, SLC25A1, STEAP2, IGSF9, CBLB, EVPL, MOB3B, NSUN5P1, LENG9, NMRK1, TCTN1, ZNF587B, CRYBG3, SLC7A2, LOC100506472, B3GNT9, CALU, ACSL1, ZNF432, SLC44A2, PLEC, ARHGEF28, PYCR1, PERP, MYSM1,
LOC100507487, CHP1, DNAAF4, CSDE1, ARSA, EGFL8, SRPRA, ZNF880, CTNS, TM9SF3, RIMOC1, PAQR7, ACYP2, DAB2IP, GAB1, COL4A3, FIZ1, UPK3BL1, ZNF480, ARVCF, A4GALT, CD101, PLEKHH1, BAG6, TXNIP,
DGKA, ZNF761, ZNF610, NIT1, GUCY2C, TECPR2, ABCA12, ITGA2, BCKDHB, VEZT, LLGL2, RING1, PKD1, SYPL1, DCAF8, DXO, ERCC6, PTS, MPC1, HIC2, BRI3, SLC37A3, ZRANB2, RNF144B, SEMA4G,
S100A13, MSTO2P, ERCC4, EXTL2, CD68, PRUNE1, SKIC2, PTPRJ, DYSF, LOC100049716, TRAPPC2B, TFEB, SHLD2, L3MBTL3, TSPYL1, ZNF252P, P2RX4, SREK1IP1, SCFD1, GRAMD1C, AFTPH, ZMYND15, TIGD2, UBN1, LMBRD2,
MOGS, YY1AP1, MSTO1, ZNF622, UAP1, CYB5R5, SERHL, ID3, ARHGEF18, SEC24C, ERGIC2, RNF19A, CDYL, ARRDC1, LOC729737, LOC100286925, IER3, SERINC4, UBR2, MBIP, PPIL6, DHRS1, SUDS3, TMEM107, ERCC8,
SLC26A5, THEM4, MAGED1, SPTSSA, FHIP1A, SMIM14, TANGO2, DLL4, ABHD17B, IPO11, FBXW5, CDKN1B, ATXN10, GAPVD1, SLC38A2, TMEM39A, PSD4, TTC3, LIMK2, GPR157, POU5F1, ARL15, CPS1, PIGF, TMEM254-AS1,
GFPT1, SIL1, LOC100505951, NR4A3, HPS5, CCDC127, PHKG2, POFUT2, TRIM33, GPS2, ZNF8, TSPAN12, GJA9, ARHGAP29, CBLN3, DYNC2I1, SPICE1, CFAP184, RAP1GAP2, SPEF1, LYSMD1, SBDS, UTRN, TNNC1, TMEM245,
ENTPD5, AIFM3, YIPF2, GABARAPL1, CD151, DAPK2, GRIN1, ALX3, SWAP70, SLC35D1, EPN3, KLF4, DNHD1, GDE1, ANAPC13, SIDT1, TSLIG3A, TBC1D23, LOC374443, FKBPL, CTSV, ST7, BTN3A1, NEXN-AS1, NSUN2,
MICAL3, STEAP1, EOLA1-DT, RBMS2, CBR3-AS1, WDR31, HECW2, TMEM182, CRK, ASAH1, TTLL7, ZBTB42, PHKA1, BTBD7, MRPL42P5, TRMT13, CLDN7, ATG9B, ZNF595, SLC35B2, KRIT1

Low expression (430):
PGK1, NEIL2, DET1, WDR12, CIAO2B, ANGEL2, APLF, RNF138, CDK4, HSPD1, FSAF1, MGAT2, TXNL1, MAK16, CLPP, TTI2, ICA1L, CEP68, OPA1, RPIA, RASA1, PNLDC1, TLCD3B, DDX49, ELAVL1,
YBX1, ST3GAL2, PPIH, SLC43A1, AK2, COA7, CAMLG, REEP4, IFT38, CACYBP, VBP1, UTP25, KDSR, RAB29, NR2C2AP, PIP4P2, POC5, MTFMT, ACBD6, SVBP, DOK1, TIPRL, WASF1, FAAHP1, MIR1244-1,
CHMP7, RPS17, HSPE1, MBLAC2, TBX21, SLC36A1, CATSPERD, SYN1, UBL5, SNRPE, CA13, ARMC6, HAUS7, MRTO4, PAAF1, MRPL4, NAIF1, SMARCA4, SOD1, LAS1L, ATP6V1B2, TSHZ1, RPS20, RBFA, HPRT1,
DKC1, GPI, TSEN15, ELOC, SNAPC2, INTS9, ZNF792, FZD7, H2AZ1, ZNF680, RTN4RL2, CACNB1, BAX, TAF4B, CCNB1IP1, ZNF280C, KBTBD8, GLA, ERICH1, HIP1, PRMT1, GNPAT, DCAF15, DIPK2A, PABPN1,
AGPAT5, MACIR, TCF3, ARPC5, WBP11P1, FAR1, AIP, TMEFF1, LSM7, PRR7, MSX1, GTF2H2C, RASGRP4, MIR3917, NACA2, EIF3IP1, COMMD8, VGF, TIMM44, CBFB, RBMX, HAUS1, BCL2L2-PABPN1, SUMO2, CAMTA1,
LINC01530, MAGOH, HNRNPA1P10, CHCHD2, HSP90AA4P, CAVIN4, SIAE, SPA17, SEPHS1, RNF2, PRDX6, PIM2, UQCR11, LBR, SLC25A5, BLMH, LMNB1, ALG6, CARM1, RAD54L, RPL22, NAA10, NLRC3, MRPL52, HSP90AB3P,
HSPE1-MOB4, CTSW, PARP1, FAM216A, MICOS10-NBL1, CCR10, TIMM8A, SPRED1, LINC03124, ORC6, CKS2, NCBP2, NME2, CHD4, TIMM17A, ALDH9A1, DDX39A, GINS2, TIMM13, CENPH, LOC100507460, TMEM231, GLS, MED18, GTF2H2C_2,
GTF2H2, NUCLEOLIN, CMYA5, ATP11C, MAPRE1, FLJ13224, TOP1MT, CAMK2D, IVNS1ABP, PCNX1, RPL37A, TXLNG, CCNH, ADNP2, DAZAP1, TXNL4A, TXNL4B, CNOT7, SAMD1, C18orf54, SF3A3, CTDP1, LOC100287015, METTL13, NOP16,
STIP1, MIR3940, UTP4, SNRPD2, RBBP5, LYAR, DCP1B, STX2, EPOP, ELP3, PINX1, IVD, YY2, PAK2, HAUS8, TMEM185A, WDR82, SINHCAF, GATAD2A, RASGRF2, HDAC1, ATP5F1A, SAMD11, BTF3, INHBE,
FOXD2-AS1, CFDP1, WFDC3, ITGAX, MPND, BANF1, MICOS10, MIR4426, KHSRP, KDM1A, NME1-NME2, CIBAR1, TRA2B, GINS3, EIF3I, RRP9, IMPA1, MAP2K2, CHST5, GTF2E2, STAB1, PBK, UCK2, CCT2, EMC9,
CDKN2D, SDE2, EIF4E2, RPL17, TADA3, MDP1, EXOSC3, NKRF, OAZ1, CXorf38, LAP3, BIN3, THRA, CENPL, XXYLT1, EID2B, TOMM20, ADSL, CCAR2, APEX1, CCNB1, NOL4L, ELP6, PTCH1, GNL3L,
TIMM21, RPL18A, PYCR2, MAPRE2, UTP14A, PHB1, IMPDH1, SNX16, NDUFAF4, TMEM39B, PTMA, POLR3G, GGH, C8orf44, TBCB, RPGR, GRPEL1, RPL36A, EMC8, FOXD2, LOC100506248, C12orf75, FBL, SNHG8, TAF1,
KGD4, PAQR3, LOC100127974, G3BP1, INPP5B, RBM44, DCTPP1, PRPF38A, STOML2, USP40, TERF2, UIMC1, POLR1E, ZNF273, PSMD7, SLC25A6, CDCA8, SPACA6, NUCKS1, FARSA, HNRNPL, LOC100507346, HSP90AB1, CSNK2A2, SLC9B2,
ELK1, PPP1CC, XPO1, EIF4E, UBA52, TANGO6, MYBL2, KCTD1, MIR639, TERF1, AIRIM, KDM4A, PDCL3, MIR632, VIL1, SNORA71B, TRNT1, TSFM, PDHA1, SHKBP1, ALYREF, CREB5, STAU2, MED28, PSMA7,
NCBP2AS2, UBE2T, PPAN, STKLD1, AKAP7, RFXANK, DDX28, IGDCC4, MEAF6, CFAP20DC, ARHGEF40, COA6, CYCS, RUVBL1, APLN, YRDC, FMO4, RCC2, C2orf81, ASF1B, DHX9, PPAN-P2RY11, WDR74, RPL9, METTL3,
KCTD17, UBIAD1, TRDMT1, HMGB1, YJU2, DNAJC8, SMIM29, ME2, GMFG, LOC100507564, PODNL1, GAS5-AS1, SRSF7, ANKRD13B, STX6, ARK2N, TBCA, LONRF1, SNRPA, NHEJ1, ANP32A, POLG, MIR3658, CCNG1, ENY2,
NARS2, IFT46, TRIM35, BCS1L, RAPGEF6, ZNF678, DYRK4, TMEM201, PARK7, CD320, RPL39, UXT, PPIA, MDS2, NUDC, UXT-AS1, CTRL, ZFYVE28, GTF2F2, TCF12, FAT2, ACD, CDC20, SLC25A5-AS1, LOC100506674,
CDC42, NIP7, COX7C, DHODH, ZFR2

Gene set: RERF-LC-KJ
A immortal human cell line cell that has the characteristics: Japanese lung adenocarcinoma, highly metastatic in SCID mice. Also refer to RCB0444 RCRF-LC-AI. Cell growth is slow. (Cell Line Ontology, CLO_0050047)
